Organism: Rattus norvegicus
Source: miEAA, GO Annotations indirect mature

microRNAs (8):
rno-miR-34a-5p, rno-miR-182, rno-miR-26b-5p, rno-let-7a-5p, rno-miR-16-5p, rno-miR-96-5p, rno-miR-18a-5p, rno-miR-322-5p

microRNA set: Wnt signaling pathway (GO:0016055)
